Disease: neurodegeneration with brain iron accumulation 2A
Species: Caenorhabditis elegans
Database: Alliance of Genome Resources disease annotations
Description: A neurodegeneration with brain iron accumulation that has material basis in autosomal recessive inheritance of mutation in the PLA2G6 gene on chromosome 22q13.1 and is characterized by onset in the first 2 years of life.
Identifier: DOID:0110735
Synonyms: INAD; INAD1; infantile neuroaxonal dystrophy; Infantile neuroaxonal dystrophy 1; NBIA2A; neurodegeneration, PLA2G6-associated
Parent terms: is a autosomal recessive disease; is a neurodegeneration with brain iron accumulation
Evidence codes: IEA electronic annotation

Associated genes (3):
- C45B2.6 (phospholipase A2): implicated via orthology, IEA based on PLA2G6 (Hsa), Pla2g6 (Mmu), iPLA2-VIA (Dme)
- ipla-2 (Intracellular phospholipase A2): implicated via orthology, IEA based on PLA2G6 (Hsa), iPLA2-VIA (Dme)
- ipla-3 (Phospholipase A(2);phospholipase A2): implicated via orthology, IEA based on PLA2G6 (Hsa), Pla2g6 (Mmu), iPLA2-VIA (Dme)
